Organism: Schizosaccharomyces pombe
Source: Gene Ontology annotations
Aspect: molecular function
Evidence codes: IEA electronic annotation; ISS sequence or structural similarity

Genes annotated directly (1):
- ifs1 (Maf-like protein Ifs1): enables, ISS; IEA

GO term: UTP diphosphatase activity
Catalysis of the reaction: UTP + H2O = UMP + H+ + diphosphate.
Identifier: GO:0036221
Synonyms: uridine triphosphate pyrophosphohydrolase activity
Parent terms: is a nucleoside triphosphate diphosphatase activity
